PMC4122099-651954.f1.pdf-58-NR3C1 NR3C1
Homo sapiens, Enrichr library Rummagene transcription factors

Study: PMC4122099
Set type: gene sets mined from supplementary tables of open-access papers
Resource: https://rummagene.com/

Genes (15):
- OASL (2'-5'-oligoadenylate synthetase like)
- NUMA1 (nuclear mitotic apparatus protein 1)
- NRP1 (neuropilin 1)
- NRCAM (neuronal cell adhesion molecule)
- P4HB (prolyl 4-hydroxylase subunit beta)
- OPTN (optineurin)
- NRG1 (neuregulin 1)
- ODF1 (outer dense fiber of sperm tails 1)
- NUB1 (negative regulator of ubiquitin like proteins 1)
- NR4A2 (nuclear receptor subfamily 4 group A member 2)
- NR3C1 (nuclear receptor subfamily 3 group C member 1)
- NRF1 (nuclear respiratory factor 1)
- P2RY2 (purinergic receptor P2Y2)
- NT5C2 (5'-nucleotidase, cytosolic II)
- NUF2 (NUF2 component of NDC80 kinetochore complex)
